# B-Cell Chronic Lymphocytic Leukemia

Organism: Rattus norvegicus
Source: Rat Genome Database disease ontology annotations
Evidence codes: ISO sequence orthology

A chronic leukemia characterized by abnormal B-lymphocytes and often generalized lymphadenopathy. In patients presenting predominately with blood and bone marrow involvement it is called chronic lymphocytic leukemia (CLL); in those predominately with enlarged lymph nodes it is called small lymphocytic lymphoma. These terms represent spectrums of the same disease.

Genes annotated directly (66):
- Sf3b1 (splicing factor 3b, subunit 1): ISO from CTD PMID:22158541
- Btk (Bruton tyrosine kinase): treatment, ISO PMID:23045577
- Il1a (interleukin 1 alpha): ISO PMID:19074885
- Il1rn (interleukin 1 receptor antagonist): ISO PMID:10870116
- Tnfsf13 (TNF superfamily member 13): ISO PMID:15488762
- Il1b (interleukin 1 beta): ISO PMID:18271063 | severity, ISO PMID:10870116
- Cbl (Cbl proto-oncogene): ISO PMID:17804547 | severity, ISO PMID:17804547
- Bcl11a (BCL11 transcription factor A): ISO PMID:11719382
- Itga4 (integrin subunit alpha 4): ISO from CTD PMID:21093051
- Il6 (interleukin 6): ISO PMID:10870116; ISO from CTD PMID:18006695
- Ctla4 (cytotoxic T-lymphocyte-associated protein 4): ISO PMID:15914560; ISO PMID:16094420
- Mir145 (microRNA 145): ISO from CTD PMID:17892514
- Ms4a1 (membrane spanning 4-domains A1): ISO PMID:19911856
- Tfrc (transferrin receptor): ISO from CTD PMID:16904380
- Ercc2 (ERCC excision repair 2, TFIIH core complex helicase subunit): ISO PMID:22739018 | severity, ISO PMID:19484764
- Vdr (vitamin D receptor): ISO from CTD PMID:12446453
- Dnmt3b (DNA methyltransferase 3 beta): ISO PMID:15467427
- Aicda (activation-induced cytidine deaminase): disease progression, ISO PMID:21133730
- Dkc1 (dyskerin pseudouridine synthase 1): ISO PMID:18077792
- Abcg2 (ATP binding cassette subfamily G member 2): susceptibility, ISO PMID:21918980
- Prkd2 (protein kinase D2): ISO from CTD PMID:18758461
- Cd40lg (CD40 ligand): ISO PMID:20882050
- Tnfsf8 (TNF superfamily member 8): ISO from CTD PMID:9058727
- Il10 (interleukin 10): ISO PMID:19573080 | disease progression, ISO PMID:10638947; ISO PMID:22945689
- Cd79b (CD79b molecule): ISO PMID:10090943; ISO PMID:10552962; ISO PMID:9269755
- Ppp2r5c (protein phosphatase 2, regulatory subunit B', gamma): ISO from CTD PMID:16038780
- Rbl2 (RB transcriptional corepressor like 2): ISO from CTD PMID:16038780
- Pecam1 (platelet and endothelial cell adhesion molecule 1): severity, ISO PMID:12673718
- Mthfr (methylenetetrahydrofolate reductase): ISO from CTD PMID:16706930
- Ifng (interferon gamma): susceptibility, ISO PMID:19757192
- Tnfrsf10b (TNF receptor superfamily member 10b): ISO PMID:16217763 | susceptibility, ISO PMID:15531454
- Atm (ATM serine/threonine kinase): ISO from CTD PMID:17968022
- Cd86 (CD86 molecule): severity, ISO PMID:25179679
- Lef1 (lymphoid enhancer binding factor 1): ISO from CTD PMID:23770605
- Ptgs2 (prostaglandin-endoperoxide synthase 2): ISO from CTD PMID:16314473
- Xrcc1 (X-ray repair cross complementing 1): severity, ISO PMID:19484764
- Fas (Fas cell surface death receptor): disease progression, ISO PMID:12901972
- Sp140 (SP140 nuclear body protein): ISO from CTD PMID:18758461
- Acoxl (acyl-CoA oxidase-like): ISO from CTD PMID:23770605
- Icam1 (intercellular adhesion molecule 1): severity, ISO PMID:7658704
- Cd5 (Cd5 molecule): ISO from CTD PMID:18006695
- Pmaip1 (phorbol-12-myristate-13-acetate-induced protein 1): ISO from CTD PMID:23770605
- Farp2 (FERM, ARH/RhoGEF and pleckstrin domain protein 2): ISO from CTD PMID:20062064
- Cd40 (CD40 molecule): ISO PMID:20616215
- Tert (telomerase reverse transcriptase): disease progression, ISO PMID:17344921
- Thbd (thrombomodulin): ISO PMID:21812019
- Tnfsf11 (TNF superfamily member 11): ISO from CTD PMID:16270354
- Mir143 (microRNA 143): ISO from CTD PMID:17892514
- Ccdc50 (coiled-coil domain containing 50): ISO PMID:19641524
- Plcg2 (phospholipase C, gamma 2): ISO from CTD PMID:27542411
- Tnfrsf11a (TNF receptor superfamily member 11A): ISO from CTD PMID:16270354
- Pramex1 (PRAME like, X-linked 1): ISO PMID:16620968
- Bmf (Bcl2 modifying factor): ISO from CTD PMID:23770605
- Tp53 (tumor protein p53): ISO from ClinVar; ISO from CTD PMID:16439677 | disease progression, ISO PMID:10867151
- Irf4 (interferon regulatory factor 4): ISO from CTD PMID:18758461 | disease progression, ISO PMID:12079517; ISO PMID:12393648
- Bcl2 (BCL2, apoptosis regulator): ISO from CTD PMID:21750559 | severity, ISO PMID:16960146; ISO PMID:20001236 | treatment, ISO PMID:17296974
- P2rx7 (purinergic receptor P2X 7): ISO from CTD PMID:11003599
- Tnf (tumor necrosis factor): disease progression, ISO PMID:12010662; ISO PMID:22945689
- Cpeb1 (cytoplasmic polyadenylation element binding protein 1): ISO from CTD PMID:20062064
- Gnas (GNAS complex locus): disease progression, ISO PMID:17020971
- Topbp1 (DNA topoisomerase II binding protein 1): ISO from CTD PMID:18006695
- Il19 (interleukin 19): ISO from CTD PMID:18006695
- Qpct (glutaminyl-peptide cyclotransferase): ISO from CTD PMID:23770605
- Clec2m (C-type lectin domain family 2, member M): ISO from CTD PMID:18006695
- Polb (DNA polymerase beta): ISO from CTD PMID:18006695
- Apoe (apolipoprotein E): disease progression, ISO PMID:18784741

Shown not to apply (4):
- Bcl2 : no association, ISO PMID:17959858
- Fcgr3a (Fc gamma receptor 3A): no association, ISO PMID:14563637
- Il10 : no association, ISO PMID:19573080
- Xrcc1 : no association, ISO PMID:19484764

Identifier: DOID:9002227
Synonyms: BCLL; chronic B-cell leukemia; chronic B-cell leukemias; Chronic B-Lymphocytic Leukemia; chronic B-lymphocytic leukemias; Chronic Lymphoblastic Leukemia
Parent terms: is a B-lymphoblastic leukemia/lymphoma; is a chronic lymphocytic leukemia
